RNAi effector complex
Aspergillus nidulans FGSC A4, Gene Ontology annotations

Any protein complex that mediates the effects of small interfering RNAs on gene expression. Most known examples contain one or more members of the Argonaute family of proteins.

Identifier: GO:0031332
Parent terms: is a ribonucleoprotein complex
Child terms with annotated genes: ARC complex (1)
Aspect: cellular component
Evidence codes: IEA electronic annotation

Genes annotated directly (1):
- ANIA_00242 (putative transcription factor (Snd1/p100)): part of, IEA

Further genes annotated to more specific terms (1):
ANIA_00157
